Disease: Dry skin
Species: Homo sapiens
Database: DisGeNET, all sources
UMLS: C0151908
Class: Sign or Symptom

Score 0.1 to 0.3 (149):
- FLG (filaggrin)
- KRAS (KRas proto-oncogene, GTPase)
- CST6 (cystatin E/M)
- ABCA1 (ATP binding cassette subfamily A member 1)
- ADA (adenosine deaminase)
- ADAR (adenosine deaminase RNA specific)
- ALDH3A2 (aldehyde dehydrogenase 3 family member A2)
- ALOX12B (arachidonate 12-lipoxygenase, 12R type)
- STS (steroid sulfatase)
- ATP7A (ATPase copper transporting alpha)
- BRAF (B-Raf proto-oncogene, serine/threonine kinase)
- CASR (calcium sensing receptor)
- CD28 (CD28 molecule)
- CDK4 (cyclin dependent kinase 4)
- CDKN2A (cyclin dependent kinase inhibitor 2A)
- CDKN2B (cyclin dependent kinase inhibitor 2B)
- ERCC8 (ERCC excision repair 8, CSA ubiquitin ligase complex subunit)
- COL6A1 (collagen type VI alpha 1 chain)
- CTLA4 (cytotoxic T-lymphocyte associated protein 4)
- DDB2 (damage specific DNA binding protein 2)
- DDOST (dolichyl-diphosphooligosaccharide--protein glycosyltransferase non-catalytic subunit)
- EDA (ectodysplasin A)
- ERCC2 (ERCC excision repair 2, TFIIH core complex helicase subunit)
- ERCC3 (ERCC excision repair 3, TFIIH core complex helicase subunit)
- ERCC4 (ERCC excision repair 4, endonuclease catalytic subunit)
- ERCC5 (ERCC excision repair 5, endonuclease)
- ERCC6 (ERCC excision repair 6, chromatin remodeling factor)
- FGFR1 (fibroblast growth factor receptor 1)
- FUCA1 (alpha-L-fucosidase 1)
- KDSR (3-ketodihydrosphingosine reductase)
- GJA1 (gap junction protein alpha 1)
- GJB3 (gap junction protein beta 3)
- GLI3 (GLI family zinc finger 3)
- GNA11 (G protein subunit alpha 11)
- GNAQ (G protein subunit alpha q)
- GSN (gelsolin)
- GTF2E2 (general transcription factor IIE subunit 2)
- IL2RG (interleukin 2 receptor subunit gamma)
- IL7R (interleukin 7 receptor)
- INSR (insulin receptor)
- KCNMA1 (potassium calcium-activated channel subfamily M alpha 1)
- KIF11 (kinesin family member 11)
- LIG4 (DNA ligase 4)
- MC1R (melanocortin 1 receptor)
- MECP2 (methyl-CpG binding protein 2)
- MGMT (O-6-methylguanine-DNA methyltransferase)
- MITF (melanocyte inducing transcription factor)
- TRPM1 (transient receptor potential cation channel subfamily M member 1)
- NAGA (alpha-N-acetylgalactosaminidase)
- NOTCH2 (notch receptor 2)
- OTX2 (orthodenticle homeobox 2)
- PAH (phenylalanine hydroxylase)
- PCNT (pericentrin)
- PEPD (peptidase D)
- PEX7 (peroxisomal biogenesis factor 7)
- PHYH (phytanoyl-CoA 2-hydroxylase)
- PKP1 (plakophilin 1)
- POLH (DNA polymerase eta)
- PRKD1 (protein kinase D1)
- MAP2K1 (mitogen-activated protein kinase kinase 1)
- MAP2K2 (mitogen-activated protein kinase kinase 2)
- PSEN1 (presenilin 1)
- RAF1 (Raf-1 proto-oncogene, serine/threonine kinase)
- RAG1 (recombination activating 1)
- RAG2 (recombination activating 2)
- RMRP (RNA component of mitochondrial RNA processing endoribonuclease)
- RPL5 (ribosomal protein L5)
- SKIC2 (SKI2 subunit of superkiller complex)
- SLC5A5 (solute carrier family 5 member 5)
- SOX2 (SRY-box transcription factor 2)
- SOX3 (SRY-box transcription factor 3)
- ELOVL4 (ELOVL fatty acid elongase 4)
- SULT2B1 (sulfotransferase family 2B member 1)
- TERT (telomerase reverse transcriptase)
- TGM1 (transglutaminase 1)
- THRA (thyroid hormone receptor alpha)
- TNFRSF1B (TNF receptor superfamily member 1B)
- TRH (thyrotropin releasing hormone)
- TSHR (thyroid stimulating hormone receptor)
- UBE2A (ubiquitin conjugating enzyme E2 A)
- XPA (XPA, DNA damage recognition and repair factor)
- XPC (XPC complex subunit, DNA damage recognition and repair factor)
- RNF113A (ring finger protein 113A)
- PAX8 (paired box 8)
- BAP1 (BRCA1 associated deubiquitinase 1)
- OFD1 (OFD1 centriole and centriolar satellite protein)
- IKBKG (inhibitor of nuclear factor kappa B kinase regulatory subunit gamma)
- TP63 (tumor protein p63)
- PEX11B (peroxisomal biogenesis factor 11 beta)
- HESX1 (HESX homeobox 1)
- KYNU (kynureninase)
- CLDN10 (claudin 10)
- CLDN1 (claudin 1)
- OSMR (oncostatin M receptor)
- TRIP4 (thyroid hormone receptor interactor 4)
- MPDU1 (mannose-P-dolichol utilization defect 1)
- SKIC3 (SKI3 subunit of superkiller complex)
- GINS1 (GINS complex subunit 1)
- ARNT2 (aryl hydrocarbon receptor nuclear translocator 2)
- GPNMB (glycoprotein nmb)
- RNASEH2A (ribonuclease H2 subunit A)
- PPP1R13L (protein phosphatase 1 regulatory subunit 13 like)
- EDAR (ectodysplasin A receptor)
- SPINK5 (serine peptidase inhibitor Kazal type 5)
- TREX1 (three prime repair exonuclease 1)
- DOLK (dolichol kinase)
- NLRP1 (NLR family pyrin domain containing 1)
- POT1 (protection of telomeres 1)
- SAMHD1 (SAM and HD domain containing deoxynucleoside triphosphate triphosphohydrolase 1)
- ABCA12 (ATP binding cassette subfamily A member 12)
- TINF2 (TERF1 interacting nuclear factor 2)
- MBTPS2 (membrane bound transcription factor peptidase, site 2)
- RIPK4 (receptor interacting serine/threonine kinase 4)
- TERF2IP (TERF2 interacting protein)
- NSUN2 (NOP2/Sun RNA methyltransferase 2)
- PPP2R3C (protein phosphatase 2 regulatory subunit B''gamma)
- SLC39A4 (solute carrier family 39 member 4)
- CHD7 (chromodomain helicase DNA binding protein 7)
- SMARCAD1 (SNF2 related chromatin remodeling ATPase with DExD box 1)
- KIF15 (kinesin family member 15)
- UVSSA (UV stimulated scaffold protein A)
- ALOXE3 (arachidonate epidermal lipoxygenase 3)
- NOD2 (nucleotide binding oligomerization domain containing 2)
- IFIH1 (interferon induced with helicase C domain 1)
- DCLRE1C (DNA cross-link repair 1C)
- ELOVL1 (ELOVL fatty acid elongase 1)
- ACD (ACD shelterin complex subunit and telomerase recruitment factor)
- RNASEH2B (ribonuclease H2 subunit B)
- WNT10A (Wnt family member 10A)
- RNASEH2C (ribonuclease H2 subunit C)
- IFT43 (intraflagellar transport 43)
- MYSM1 (Myb like, SWIRM and MPN domains 1)
- TWIST2 (twist family bHLH transcription factor 2)
- SDR9C7 (short chain dehydrogenase/reductase family 9C member 7)
- CYP4F22 (cytochrome P450 family 4 subfamily F member 22)
- GJB4 (gap junction protein beta 4)
- EDARADD (EDAR associated via death domain)
- PROKR2 (prokineticin receptor 2)
- MPLKIP (M-phase specific PLK1 interacting protein)
- RNF168 (ring finger protein 168)
- KANSL1 (KAT8 regulatory NSL complex subunit 1)
- CCDST (cervical cancer associated DHX9 suppressive transcript)
- NIPAL4 (NIPA like domain containing 4)
- DIPK1A (divergent protein kinase domain 1A)
- GTF2H5 (general transcription factor IIH subunit 5)
- ALG11 (ALG11 alpha-1,2-mannosyltransferase)
- LIPN (lipase family member N)
- RNU4ATAC (RNA, U4atac small nuclear)
- KCNMA1-AS1 (KCNMA1 antisense RNA 1)

Score below 0.1, mostly text-mined (10):
- AQP3 (aquaporin 3 (Gill blood group))
- EGFR (epidermal growth factor receptor)
- OVOL1 (ovo like transcriptional repressor 1)
- PSEN2 (presenilin 2)
- STAT3 (signal transducer and activator of transcription 3)
- TNF (tumor necrosis factor)
- SMNDC1 (survival motor neuron domain containing 1)
- TRPV4 (transient receptor potential cation channel subfamily V member 4)
- TRPM8 (transient receptor potential cation channel subfamily M member 8)
- TRPV3 (transient receptor potential cation channel subfamily V member 3)
